Organism: Homo sapiens
Source: Enrichr library GO Cellular Component 2026
Set type: genes annotated to a Gene Ontology cellular component
Resource: http://www.geneontology.org/

Genes (253):
CLTC, C9orf72, CHID1, IRGQ, CREG1, RILP, NPC2, TPP1, SLC17A5, CTSS, LAMTOR1, CTSW, PLEKHF1, SLC11A2, PLD4, GLMP, TMEM106B, FYCO1, HEXB, BCL10, AP5M1, CTNS, ARSG, TMEM9, TRPV3,
GBA1, TPCN1, CTSD, CD68, NEU4, PLD3, CTSF, KLHL22, ARL8B, CST7, LAPTM4B, KCNQ1, RAB14, DEPDC5, CTSZ, BACE1, DRAM2, AKR1B10, RAMP3, CHMP2B, ADRB2, RRAGD, TINAG, VPS13C, MAPKAP1,
TMEM192, MAN2B2, CD164, SLC38A9, SNX14, VAMP4, CTSK, LAMP1, RB1CC1, HPS4, SNX6, ADA, VPS41, CTSH, GGA3, VPS11, CTSO, GLB1, CTSL, TSC2, RAB12, PIP4K2A, IDS, RAB38, ELAPOR1,
SYT7, ATP6AP2, USE1, EPG5, UVRAG, RPTOR, PCSK9, TOM1L1, TFRC, RICTOR, KCNE2, LAMTOR5, KCNE1, SORT1, ITM2C, LAPTM5, CTSG, TYR, VPS33B, CALCRL, HCK, CTSC, MARCHF8, SLC11A1, SNX1,
ABCB9, HYAL1, CTSB, TLR7, PDE1C, HYAL4, ATP13A2, DPP7, HPSE, VPS36, APP, ZFYVE26, GRIN2B, AP5B1, EPDR1, CLTA, PLEKHM1, PRCP, SNCA, OCIAD1, PLAAT3, NEU1, MFSD12, LIPA, SPG11,
MTOR, SLC2A13, LDLR, RRAGA, NEU3, SGSH, STX7, NAPSA, AP5S1, AGA, FLCN, ARSK, VOPP1, NEU2, IFI30, SIDT1, TMEM59, ACP4, PLD1, TPCN2, USP6, RAB7B, GFAP, MFSD1, ASAH1,
CLN5, RAB7A, FUCA2, RAMP2, CD74, ANKRD27, PLBD1, DTX3L, CXCR4, TMEM97, GRN, GALNS, RFFL, ARSA, TIAL1, TMEM25, PSEN2, TMEM163, MLC1, TINAGL1, SFTPD, UNC13D, ABCA5, DNASE2, CTSV,
ACE, MFHAS1, LYST, RPS6KC1, PCYOX1, USP5, FUCA1, OCIAD2, PLAAT1, RRAGB, HLA-DOB, PPT2, HYAL2, SMPD1, USP4, PSAP, HEXA, ACP2, TLR9, VPS26A, WDR45B, GLA, STS, SIDT2, VPS33A,
VPS4A, MAN2B1, LRRK2, SPNS1, PRSS16, MCOLN1, AP5Z1, NAAA, GNS, LARS1, RRAGC, VPS18, PPT1, MFSD2A, HPS1, ABCA2, NPC1, SYT11, RAB9B, RAB9A, GALC, MARCHF1, HYAL3, CD1D, PLA2G15,
GAA, SRC, HLA-DRA, RAB27A, LAMTOR4, VMA21, CLN3, CTSA, DRAM1, LRP2, CTBS, BBC3, ARSB, NAGLU, LAMP2, VPS16, CD34, MPO, LGMN, AP3M1, CPQ, UNC93B1, MYO5A, RNF152, TRPM2,
TMEM175, RNF167, MARCHF3

Gene set: Lytic Vacuole (GO:0000323)
